GOBP_INTESTINAL_EPITHELIAL_STRUCTURE_MAINTENANCE
Homo sapiens, MSigDB 2026.2.Hs, GO biological process

intestinal epithelial structure maintenance

Exact source: GO:0060729

Members (9):
- HSPB1 (heat shock protein family B (small) member 1)
- IL10RA (interleukin 10 receptor subunit alpha)
- IL17A (interleukin 17A)
- INAVA (innate immunity activator)
- NEUROD1 (neuronal differentiation 1)
- NR1I2 (nuclear receptor subfamily 1 group I member 2)
- SLC22A5 (solute carrier family 22 member 5)
- SOX9 (SRY-box transcription factor 9)
- TLR4 (toll like receptor 4)
